Organism: Homo sapiens
Source: Probes & Drugs

Targets (4):
- RORC (RAR related orphan receptor C): biochemical pActivity 4.45
- AMPC: biochemical pActivity 6.2
- SMN1 (survival of motor neuron 1, telomeric): biochemical pActivity 6.65
- TP53 (tumor protein p53): biochemical pActivity 4.8

Compound: WAY-353265
